Organism: Homo sapiens
Source: Harmonizome dataset TargetScan Predicted Conserved microRNA Targets
Set type: microRNA
Association: target gene-microRNA associations predicted using conserved miRNA seed sequences
Measurement: association by computational motif search

Genes (13):
KMT5A, FJX1, MAPK4, SGSM2, EPOP, KIF3B, MEGF8, MTSS2, TLX1, AGAP3, RIMS4, CUX1, ZC3H4

Gene list: hsa-miR-127-3p
Link: http://www.targetscan.org/cgi-bin/targetscan/vert_70/targetscan.cgi?mirg=hsa-miR-127-3p
